# Fat-myofibroblast cell

Organism: Homo sapiens
Source: Harmonizome dataset Tabula Sapiens Gene-Cell Associations
Set type: cell type
Association: gene-cell type associations by differential expression of gene across cell types
Measurement: gene expression by RNA-seq

myofibroblast cell from fat associated with CL_0000186 (Tabula Sapiens)

Genes (100):
KCNAB1 RGS6 NRIP2 RERGL NMNAT2 GRIP2 FBXL13 WTIP GABRD NOTCH3 SSTR2 COX4I2 CACNA1A GJA4 COL25A1 RASL11A DPY19L2 WNT6 NFASC GIPR LGI4 HAPLN2 ANGPT4 PDE1B ADRA2B
DNAJC27 ITIH5 CACNA1H RGL3 SCN4B PTTG2 ARHGEF17 AVPR1A HTR1F CASQ2 KLHL23 ITGA7 CLMN CBLN1 NTF3 EGFLAM CCDC3 STEAP4 TINAGL1 SCN3A TRPC6 MTHFD2 REM1 RCAN2 ZNF141
GPR20 DCBLD1 CARNS1 HIGD1B VIPR1 FLNA APOLD1 AOC3 SLC26A7 MROH8 CSPG4 TNS1 GPAT2 AKAP1 ARHGEF25 TEX29 UBA2 LINGO1 FFAR3 RANBP3L TIMP4 SOX13 DAAM2 C1QTNF1 ADAMTS4
PDE5A ARHGEF7 LPP ADAMTS1 PEAR1 MYH11 MYO1B INPP4B COXFA4L2 LRRC10B MATN3 SPECC1 CSRP1 LMOD1 ATP1A2 CCL8 NTRK3 EPS8 ACTA2 TBX2 PDZD7 TNN RASL12 PPP1R12C HEYL
